vulva development variant WBPhenotype:0000699
Caenorhabditis elegans, WormEnrichr library Phenotypes WormBase 2018

Set type: genes associated with a phenotype

Genes (45):
daf-9 mbk-2 lin-11 lin-17 egl-18 gon-4 lin-7 cacn-1 ark-1 egl-38 Y82E9BR.10 srsx-23 ain-1 mlt-10 lag-1 lin-12 sdc-1 T25C12.12 sli-1 F22E12.3 lin-29 daf-18 cdc-14 emb-4 F22E12.13
sur-2 pals-11 sdn-1 wrm-1 ced-12 unc-101 let-23 eaf-1 T25C12.11 sos-1 egl-26 chw-1 lin-14 cwn-2 epc-1 osm-11 mac-1 dpy-22 lin-2 cul-1
